Reduced tissue beta-mannosidase activity
Homo sapiens, Human Phenotype Ontology gene annotations

Concentration or activity of beta-mannosidase (EC 3.2.1.25) below the lower limit of normal. Beta-mannosidas enzyme can be measured in multiple tissues including leukocytes and cultured fibroblasts.

Identifier: HP:4000205
Parent terms: is a Abnormal tissue enzyme concentration or activity

Genes with this phenotype in their diseases (1):
- MANBA (mannosidase beta): beta-mannosidosis (OMIM:248510, 1/1)
